# first optic chiasma

Organism: Drosophila melanogaster
Source: FlyBase phenotype annotations (phenotypic class, or the anatomical structure affected)

Chiasma lying between the lamina and medulla of the optic lobe (Ito et al., 2014). Axons reverse the anterior-posterior order between the lamina and the medulla, with axons from the anterior lamina cartridges projecting to the posterior medulla columns (Ito et al., 2014).

Genes whose perturbation gives this phenotype (1):
- egh (egghead): egh<cm> PMID:16979554

Identifier: FBbt:00005810
Synonyms: first optic chiasm; OCH1; outer optic chiasm
Parent terms: is a optic chiasma
